CYB5A (Homo sapiens): relations recorded in curated interaction databases

CYB5A interacts with AGPAT1 (BioGRID) [PMID 33961781]; AGPAT4 (IntAct/BioGRID) [PMID 28514442, 33961781]; AKAP1 (BioGRID) [PMID 34079125]; ARHGAP15 (BioGRID) [PMID 35271311]; ATP2A1 (BioGRID) [PMID 34079125]; ATP5PD (BioGRID) [PMID 31536960]; ATP5PO (BioGRID) [PMID 31536960]; ATP6V0C (BioGRID) [PMID 31536960]; ATP6V1G1 (BioGRID) [PMID 31536960]; B3GAT1 (BioGRID) [PMID 34079125]; BCAP31 (IntAct/BioGRID) [PMID 28514442, 31536960, 34079125, 35271311]; C1QBP (BioGRID) [PMID 31536960]; CA9 (BioGRID) [PMID 28692057]; CANX (BioGRID) [PMID 35271311]; CCDC47 (BioGRID) [PMID 35271311]; CCR1 (BioGRID) [PMID 33961781]; CKAP4 (BioGRID) [PMID 31536960, 34079125]; COA3 (BioGRID) [PMID 31536960]; COPB2 (BioGRID) [PMID 35271311]; CORO1B (BioGRID) [PMID 31536960]; COX5A (BioGRID) [PMID 31536960]; COX6C (BioGRID) [PMID 31536960]; COX7C (BioGRID) [PMID 31536960]; CUL4A (BioGRID) [PMID 32235678]; CXADR (BioGRID) [PMID 34079125].
CYB5A interacts with CYB5R3 (HPRD) [PMID 2123873]; CYBRD1 (BioGRID) [PMID 31536960]; CYCS (BioGRID/HPRD) [PMID 199233]; CYP17A1 (HPRD) [PMID 9601054]; CYP1A1 (HPRD) [PMID 6102994]; CYP1A2 (BioGRID) [PMID 15680923]; CYP2A6 (BioGRID) [PMID 15680923]; CYP2D6 (BioGRID) [PMID 15680923]; CYP2E1 (BioGRID) [PMID 15680923]; CYP2W1 (IntAct/BioGRID) [PMID 21988832]; CYP3A4 (BioGRID) [PMID 15680923]; CYP3A5 (IntAct) [PMID 23001861]; CYP4A11 (BioGRID) [PMID 10660572]; DDOST (BioGRID) [PMID 35271311]; DERL1 (BioGRID) [PMID 34079125]; DHFR2 (BioGRID) [PMID 34079125]; ELOVL5 (BioGRID) [PMID 34079125]; EMC4 (BioGRID) [PMID 35271311]; EMD (BioGRID) [PMID 34079125]; ENDOD1 (IntAct/BioGRID) [PMID 28514442, 33961781]; ETHE1 (BioGRID) [PMID 31536960]; FAM241A (BioGRID) [PMID 35271311]; FAS (BioGRID) [PMID 34917906]; FYTTD1 (BioGRID) [PMID 26186194]; GJD3 (BioGRID) [PMID 34079125].
CYB5A interacts with GNG12 (BioGRID) [PMID 31536960]; GPRC5A (BioGRID) [PMID 31536960]; GRN (IntAct) [PMID 32814053]; HNF1A (BIND) [PMID 14988562]; HNF4A (BIND) [PMID 14988562]; HNRNPL (BioGRID) [PMID 28611215]; HSD17B11 (BioGRID) [PMID 34079125]; HSD17B12 (BioGRID) [PMID 31536960]; HSD3B7 (BioGRID) [PMID 34079125]; HSPA14 (IntAct/BioGRID) [PMID 28514442, 33961781]; HSPA5 (BioGRID) [PMID 31536960]; HTRA4 (IntAct/BioGRID) [PMID 31470122]; ISYNA1 (BioGRID) [PMID 26344197]; KCNMB1 (BioGRID) [PMID 31536960]; KIF1B (IntAct) [PMID 32814053]; LAMTOR1 (BioGRID) [PMID 31536960]; LMNA (BioGRID) [PMID 32344865]; LNPK (BioGRID) [PMID 34079125]; LRPAP1 (BioGRID) [PMID 31536960]; LRRC59 (BioGRID) [PMID 34079125]; LTF (BIND) [PMID 8069634]; MAPT (IntAct) [PMID 35063084]; MBNL1 (BioGRID) [PMID 33961781]; MLEC (BioGRID) [PMID 31536960]; MTCH2 (BioGRID) [PMID 31536960, 32877691].
CYB5A interacts with MXRA7 (BioGRID) [PMID 31536960]; NDUFA5 (BioGRID) [PMID 31536960]; NDUFA7 (BioGRID) [PMID 31536960]; NDUFB1 (BioGRID) [PMID 31536960]; NDUFB3 (BioGRID) [PMID 31536960]; NDUFB9 (BioGRID) [PMID 31536960]; NDUFS4 (BioGRID) [PMID 31536960]; NIPSNAP2 (BioGRID) [PMID 31536960]; NUP35 (BioGRID) [PMID 32344865]; OCIAD1 (BioGRID) [PMID 32877691]; OR10H3 (BioGRID) [PMID 26186194]; OST4 (BioGRID) [PMID 35271311]; OTULINL (BioGRID) [PMID 31056421]; PANX1 (BioGRID) [PMID 34079125]; PGRMC1 (BioGRID) [PMID 31536960]; PHB1 (BioGRID) [PMID 31536960]; PHB2 (BioGRID) [PMID 31536960]; POGLUT3 (BioGRID) [PMID 31536960]; POR (HPRD) [PMID 9398194]; PRKCSH (BioGRID) [PMID 31536960]; PROM1 (IntAct) [PMID 23084749]; RABGAP1L (IntAct/BioGRID) [PMID 28514442, 33961781]; RCN2 (BioGRID) [PMID 31536960]; REEP5 (BioGRID) [PMID 34079125]; RER1 (BioGRID) [PMID 35271311].
CYB5A interacts with RHOA (BioGRID) [PMID 31871319]; RNF11 (IntAct) [PMID 32814053]; RNF4 (BioGRID) [PMID 29180619]; RPN1 (BioGRID) [PMID 31536960, 34079125, 35271311]; RPN2 (BioGRID) [PMID 34079125, 35271311]; RTN4 (BioGRID) [PMID 35271311]; SCD (HPRD) [PMID 6102994]; SEC22B (BioGRID) [PMID 31536960]; SEC24C (BioGRID) [PMID 31536960]; SEC61B (BioGRID) [PMID 31536960, 34079125, 35271311]; SEC62 (BioGRID) [PMID 34079125]; SLC25A24 (BioGRID) [PMID 31536960]; SLC38A6 (BioGRID) [PMID 26186194]; SNX2 (IntAct/BioGRID) [PMID 28514442]; SOD2 (BioGRID) [PMID 31536960]; SOX2 (BioGRID) [PMID 26186194]; SRPRA (BioGRID) [PMID 35271311]; SSR1 (BioGRID) [PMID 34079125]; SSUH2 (BioGRID) [PMID 33961781]; ST7 (BioGRID) [PMID 29395067]; STIM1 (BioGRID) [PMID 34079125]; SYPL2 (BioGRID) [PMID 33961781]; SYVN1 (BioGRID) [PMID 32614325]; TAB1 (IntAct/BioGRID) [PMID 28514442]; TEX101 (IntAct/BioGRID) [PMID 30097533].
CYB5A interacts with TMED10 (BioGRID) [PMID 35271311]; TMT1A (BioGRID) [PMID 34079125]; TMX1 (BioGRID) [PMID 31536960]; TMX2 (BioGRID) [PMID 31536960]; TPP1 (BioGRID) [PMID 31536960]; TRAF6 (IntAct) [PMID 17353931]; TRIM67 (BioGRID) [PMID 36215168]; UCHL5 (BioGRID) [PMID 21800051]; UGT1A4 (BioGRID) [PMID 21988832]; WFS1 (IntAct) [PMID 32814053]; WIF1 (BioGRID) [PMID 33961781]; ZRANB1 (BioGRID) [PMID 35944360].